# synaptobrevin 2-SNAP-25-syntaxin-1a complex

Organism: Canis lupus familiaris
Source: Gene Ontology annotations
Aspect: cellular component
Evidence codes: IBA biological aspect of ancestor; IEA electronic annotation

A SNARE complex that contains synaptobrevin 2 (VAMP2), SNAP-25, and syntaxin 1a (or orthologs thereof).

Genes annotated directly (2):
- NAPB (NSF attachment protein beta): part of, IBA; IEA
- NAPA (NSF attachment protein alpha): part of, IBA; IEA

Identifier: GO:0070044
Parent terms: is a SNARE complex
